trans-synaptic signaling by trans-synaptic complex, modulating synaptic transmission
Homo sapiens, SynGO

GO term: GO:0099557

Annotated genes (2):
- EFNB3 (ephrin B3): PMID 16571754 (intacttissue, patchclamp, generic, knockout)
- NPTN (neuroplastin): PMID 10759566 (intacttissue, cellfree, field, antagonist)
